P00026 Heterotrimeric G protein signaling pathway Gi alpha and Gs alpha mediated pathway
Homo sapiens, miEAA, miRWalk Pathways mature

microRNAs (115):
hsa-let-7a-5p, hsa-let-7b-5p, hsa-let-7c-5p, hsa-let-7d, hsa-let-7d-5p, hsa-let-7e-5p, hsa-miR-1-3p, hsa-miR-100-5p, hsa-miR-101-3p, hsa-miR-103a-3p, hsa-miR-106a-5p, hsa-miR-106b-5p, hsa-miR-107, hsa-miR-10a-5p, hsa-miR-10b-5p, hsa-miR-122-5p, hsa-miR-124-3p, hsa-miR-125b-5p, hsa-miR-1260b, hsa-miR-128-3p, hsa-miR-1296-5p, hsa-miR-1301-3p, hsa-miR-130b-5p, hsa-miR-132-3p, hsa-miR-138-5p,
hsa-miR-140-5p, hsa-miR-142-3p, hsa-miR-146a-5p, hsa-miR-148b-3p, hsa-miR-149-5p, hsa-miR-150-5p, hsa-miR-155-5p, hsa-miR-15a-5p, hsa-miR-16-5p, hsa-miR-17-5p, hsa-miR-181a-5p, hsa-miR-181b-5p, hsa-miR-181d-5p, hsa-miR-182-5p, hsa-miR-186-5p, hsa-miR-192-5p, hsa-miR-193b-3p, hsa-miR-194-5p, hsa-miR-196b-5p, hsa-miR-197-3p, hsa-miR-19a-3p, hsa-miR-19b-3p, hsa-miR-200b-3p, hsa-miR-200c-3p, hsa-miR-203a-3p,
hsa-miR-204-5p, hsa-miR-20a-5p, hsa-miR-215-5p, hsa-miR-22-3p, hsa-miR-23a-3p, hsa-miR-23b-3p, hsa-miR-25-3p, hsa-miR-26a-5p, hsa-miR-26b-5p, hsa-miR-27b-3p, hsa-miR-296-3p, hsa-miR-30a-3p, hsa-miR-30a-5p, hsa-miR-30c-5p, hsa-miR-30d-5p, hsa-miR-30e-5p, hsa-miR-32-5p, hsa-miR-320a-3p, hsa-miR-324-3p, hsa-miR-324-5p, hsa-miR-326, hsa-miR-330-5p, hsa-miR-331-3p, hsa-miR-335-5p, hsa-miR-337-3p,
hsa-miR-339-5p, hsa-miR-33b-5p, hsa-miR-34a-5p, hsa-miR-34b-5p, hsa-miR-361-5p, hsa-miR-365a-3p, hsa-miR-373-3p, hsa-miR-374a-5p, hsa-miR-375-3p, hsa-miR-421, hsa-miR-423-3p, hsa-miR-423-5p, hsa-miR-425-5p, hsa-miR-429, hsa-miR-4326, hsa-miR-484, hsa-miR-503-5p, hsa-miR-504-5p, hsa-miR-518b, hsa-miR-589-3p, hsa-miR-590-3p, hsa-miR-598-3p, hsa-miR-615-3p, hsa-miR-652-3p, hsa-miR-7-5p,
hsa-miR-744-5p, hsa-miR-769-3p, hsa-miR-769-5p, hsa-miR-877-3p, hsa-miR-877-5p, hsa-miR-9-5p, hsa-miR-92a-3p, hsa-miR-92b-3p, hsa-miR-93-5p, hsa-miR-935, hsa-miR-941, hsa-miR-96-5p, hsa-miR-98-5p, hsa-miR-99a-3p, hsa-miR-99a-5p
